GO term: FMN adenylyltransferase activity
Species: Xenopus tropicalis
Database: Gene Ontology annotations
Description: Catalysis of the reaction: ATP + FMN = diphosphate + FAD.
Identifier: GO:0003919
Synonyms: ATP:FMN adenylyltransferase activity
Parent terms: is a adenylyltransferase activity
Aspect: molecular function
Evidence codes: IBA biological aspect of ancestor; IEA electronic annotation

Genes annotated directly (1):
- flad1 (flavin adenine dinucleotide synthetase 1): enables, IEA; IBA
